carbon dioxide transmembrane transport
Canis lupus familiaris, Gene Ontology annotations

The process in which carbon dioxide (CO2) is transported across a membrane.

Identifier: GO:0035378
Synonyms: carbon dioxide membrane transport
Parent terms: is a carbon dioxide transport; is a transmembrane transport
Aspect: biological process
Evidence codes: IBA biological aspect of ancestor; IEA electronic annotation; ISS sequence or structural similarity

Genes annotated directly (4):
- RHAG (Rh associated glycoprotein): involved in, IEA; ISS
- RHCG (Rh family C glycoprotein): involved in, IEA
- RHBG (Rh family B glycoprotein): involved in, IEA
- AQP1 (aquaporin 1): involved in, ISS; IBA; IEA
